Organism: Homo sapiens
Source: Harmonizome dataset DisGeNET Gene-Disease Associations
Set type: disease
Association: gene-disease associations curated from genetic association studies
Measurement: genetic association by data aggregation from genome-wide association and other genetic association studies

Genes (61):
ADAMTS1, ADIPOQ, AKT1, ALMS1, ALPL, AMER1, ANXA5, BGLAP, BMP2, BMPR1A, CCL2, CD38, DKK1, DLC1, DMP1, EBP, EXT1, EXT2, FGF23, FGFR3, FLNA, GALNT3, GLI3, GNAQ, GNAS,
HHAT, HLA-B, HTR1B, IGF1, LEMD3, LEP, LRP4, LRP5, LRP6, LSS, OSTM1, PAPPA, PIK3CA, PIK3CB, PIK3CD, PIK3CG, POLR3GL, PSMB8, PTEN, PTH, RPS19, RUNX2, SAT1, SFRP1, SLC29A1,
SLC39A14, SLCO2A1, SOST, SPP1, TGFB1, TGFB2, TGFBI, TNFRSF11B, TPH1, WAS, WIPF1

Set: Hyperostosis
A bone remodeling disease that results in an abnormal growth of located_in bone. (Human Disease Ontology, DOID_205)
Link: https://www.disgenet.org/browser/0/1/0/C0020492
